Organism: Drosophila melanogaster
Source: FlyEnrichr library GO Biological Process GeneRIF
Set type: genes linked to the term through PubMed papers that mention both

Genes (10):
- Octalpha2R (alpha2-adrenergic-like octopamine receptor)
- Cirl (Calcium-independent receptor for alpha-latrotoxin)
- Syn (Synapsin)
- wnd (wallenda)
- dnc (dunce)
- Burs (Bursicon)
- chico (chico)
- hang (hangover)
- Dop1R2 (Dopamine 1-like receptor 2)
- rut (rutabaga)

Gene set: cAMP metabolic process (GO:0046058)
